Organism: Schizosaccharomyces pombe
Source: PomBase single-locus phenotype annotations

Genes whose perturbation gives this phenotype (1):
- hmt1 (vacuolar phytochelatin and glutathione S-conjugate ABC family transmembrane transporter Hmt1): hmt1delta (deletion, Substance quantification) PMID:19001374

Phenotype: decreased cadmium ion import into vacuole
A cellular process phenotype observed in the vegetative growth phase of the life cycle in which the import of cadmium ions into the vacuole occurs to a lower extent than normal.
Identifier: FYPO:0004370
Synonyms: decreased cadmium import into vacuole; decreased cadmium ion import into vacuole during vegetative growth; reduced cadmium ion import into vacuole
Parent terms: is a abnormal vacuolar transport during vegetative growth
